Gene list: NME2
Organism: Homo sapiens
Source: Harmonizome dataset KEA Substrates of Kinases
Set type: kinase
Association: substrate-kinase associations from low-throughput or high-throughput phosphoproteomics data
Measurement: association by data aggregation
NME/NM23 nucleoside diphosphate kinase 2. Nucleoside diphosphate kinase (NDK) exists as a hexamer composed of 'A' (encoded by NME1) and 'B' (encoded by this gene) isoforms. Multiple alternatively spliced transcript variants have been found for this gene. Read-through transcription from the neighboring upstream gene (NME1) generates naturally-occurring transcripts (NME1-NME2) that encode a fusion protein comprised of sequence sharing identity with each individual gene product. [provided by RefSeq, Nov 2010] (NCBI Entrez Gene Database, 4831)
Link: http://www.ncbi.nlm.nih.gov/gene/4831

Genes (2):
KCNN4 NME2
